# uv3

Organism: Caenorhabditis elegans
Source: Alliance of Genome Resources curated wild-type expression

uterine-vulva cell, distal (of three ut cells) to the vulva.

Genes expressed here (7):
- cog-1 (Homeobox domain-containing protein): (Nematoda Life Stage, in situ reporter) PMID:12482710
- lim-6 (LIM/homeobox protein lim-6): (Nematoda Life Stage, in situ reporter) PMID:10068647
- mua-6 (Intermediate filament protein ifa-2): (Nematoda Life Stage, in situ reporter) PMID:14597206
- nck-1 (NCK (Non-Catalytic region of tyrosine Kinase) adaptor protein family): (Nematoda Life Stage, in situ reporter) PMID:21443870
- nhr-40 (Nuclear hormone receptor family member nhr-40): (Nematoda Life Stage, in situ reporter) PMID:16920335
- nud-1 (Nuclear migration protein nudC): (Nematoda Life Stage, in situ reporter) PMID:11685578
- sek-1 (Dual specificity mitogen-activated protein kinase kinase sek-1): (Nematoda Life Stage, in situ reporter) PMID:11751572

Identifier: WBbt:0006793
Parent terms: is a uterine-vulval cell
